Organism: Mus musculus
Source: Alliance of Genome Resources curated wild-type expression
Aspect: anatomical structure

Genes expressed here (32):
- Aqp1 (aquaporin 1): (TS25, immunohistochemistry) PMID:18618131; (TS28, immunohistochemistry) PMID:18618131
- Arf6 (ARF GTPase 6): (TS23, RNA in situ) PMID:21069828
- Bmp7 (bone morphogenetic protein 7): (TS22, RNA in situ) PMID:8799147
- Crim1 (cysteine rich transmembrane BMP regulator 1): (TS28, knock-in reporter) PMID:17106887
- Dpep1 (dipeptidase 1): (TS23, RNA in situ) PMID:21386911
- Eral1 (Era like 12S mitochondrial rRNA chaperone 1): (TS23, RNA in situ) PMID:21386911
- Foxd1 (forkhead box D1): (TS27, RNA in situ) PMID:21931791
- Gpd1 (glycerol-3-phosphate dehydrogenase 1 (soluble)): (TS23, RNA in situ) PMID:21491542; (TS23, RNA in situ) PMID:21386911
- Gpsm3 (G-protein signalling modulator 3 (AGS3-like, C. elegans)): (TS23, RNA in situ) PMID:21386911
- Gpx2 (glutathione peroxidase 2): (TS26, RNA in situ) PMID:21323725; (TS23, RNA in situ) PMID:21323725; 4 more
- Gpx3 (glutathione peroxidase 3): (TS24, immunohistochemistry) PMID:21948268; (TS23, RNA in situ) PMID:21948268; 9 more
- Hapln1 (hyaluronan and proteoglycan link protein 1): (TS23, RNA in situ) PMID:21491542
- Hoxc10 (homeobox C10): (TS22, RNA in situ) PMID:9510030
- Itgb5 (integrin beta 5): (TS21, RNA in situ) PMID:11936189
- Kdr (kinase insert domain protein receptor): (TS23, RNA in situ) PMID:7647376; (TS22, RNA in situ) PMID:7647376
- Mafb (MAF bZIP transcription factor B): (TS26, immunohistochemistry) PMID:29449453
- Magi2 (membrane associated guanylate kinase, WW and PDZ domain containing 2): (TS23, RNA in situ) PMID:21386911
- Nek1 (NIMA (never in mitosis gene a)-related expressed kinase 1): (TS28, immunohistochemistry) PMID:25030234
- Nphs2 (nephrosis 2, podocin): (TS26, immunohistochemistry) PMID:29449453
- Osr2 (odd-skipped related 2): (TS25, RNA in situ) PMID:23872338
- Ptpro (protein tyrosine phosphatase receptor type O): (TS23, RNA in situ) PMID:19000842
- Selenop (selenoprotein P): (TS24, RNA in situ) PMID:18956332; (TS21, RNA in situ) PMID:18956332; 4 more
- Serpinh1 (serine (or cysteine) peptidase inhibitor, clade H, member 1): (TS25, immunohistochemistry) PMID:9880238
- Sod1 (superoxide dismutase 1, soluble): (TS23, immunohistochemistry) PMID:18716442; (TS22, immunohistochemistry) PMID:18716442; 4 more
- Sod2 (superoxide dismutase 2, mitochondrial): (TS23, RNA in situ) PMID:21710439; (TS21, RNA in situ) PMID:21710439; 9 more
- Sod3 (superoxide dismutase 3, extracellular): (TS25, RNA in situ) PMID:21156216; (TS23, RNA in situ) PMID:21156216; 4 more
- Susd2 (sushi domain containing 2): (TS23, RNA in situ) PMID:21386911
- Synpo (synaptopodin): (TS28, RNA in situ) PMID:21931791
- Tdrd5 (tudor domain containing 5): (TS23, RNA in situ) PMID:21386911
- Vegfa (vascular endothelial growth factor A): (TS22, RNA in situ) PMID:7647376; (TS23, RNA in situ) PMID:7647376
- Vip (vasoactive intestinal polypeptide): (TS23, RNA in situ) PMID:21386911
- Wt1 (WT1 transcription factor): (TS28, immunohistochemistry) PMID:25030234; (TS27, RNA in situ) PMID:21931791

Structure: renal corpuscle
Identifier: EMAPA:35726
Parent terms: part of metanephros
